microRNA set: nuclear cap binding complex (GO:0005846)
Species: Homo sapiens
Database: miEAA, GO Annotations indirect mature

microRNAs (119):
- hsa-let-7a-5p
- hsa-let-7e-5p
- hsa-miR-103b
- hsa-miR-10a-3p
- hsa-miR-10a-5p
- hsa-miR-10b-5p
- hsa-miR-122-5p
- hsa-miR-1251-3p
- hsa-miR-1303
- hsa-miR-143-5p
- hsa-miR-192-5p
- hsa-miR-193a-5p
- hsa-miR-194-3p
- hsa-miR-19b-3p
- hsa-miR-214-5p
- hsa-miR-215-5p
- hsa-miR-24-3p
- hsa-miR-26b-5p
- hsa-miR-27a-3p
- hsa-miR-27b-3p
- hsa-miR-31-3p
- hsa-miR-3121-3p
- hsa-miR-3135b
- hsa-miR-3150b-3p
- hsa-miR-3153
- hsa-miR-339-5p
- hsa-miR-34a-5p
- hsa-miR-3612
- hsa-miR-3613-3p
- hsa-miR-3652
- hsa-miR-3664-5p
- hsa-miR-3674
- hsa-miR-3689d
- hsa-miR-3692-5p
- hsa-miR-377-5p
- hsa-miR-3925-3p
- hsa-miR-4261
- hsa-miR-4293
- hsa-miR-431-5p
- hsa-miR-4421
- hsa-miR-4423-5p
- hsa-miR-4430
- hsa-miR-4443
- hsa-miR-4481
- hsa-miR-455-3p
- hsa-miR-4662a-5p
- hsa-miR-4668-5p
- hsa-miR-4676-5p
- hsa-miR-4684-5p
- hsa-miR-4693-3p
- hsa-miR-4704-3p
- hsa-miR-4714-5p
- hsa-miR-4719
- hsa-miR-4722-5p
- hsa-miR-4732-5p
- hsa-miR-4745-5p
- hsa-miR-4781-3p
- hsa-miR-4784
- hsa-miR-4786-3p
- hsa-miR-4789-3p
- hsa-miR-483-5p
- hsa-miR-504-3p
- hsa-miR-513a-5p
- hsa-miR-514a-5p
- hsa-miR-516b-5p
- hsa-miR-518c-5p
- hsa-miR-5192
- hsa-miR-520a-5p
- hsa-miR-525-5p
- hsa-miR-532-5p
- hsa-miR-548c-3p
- hsa-miR-5589-3p
- hsa-miR-5690
- hsa-miR-5693
- hsa-miR-5698
- hsa-miR-5699-3p
- hsa-miR-570-3p
- hsa-miR-575
- hsa-miR-593-3p
- hsa-miR-6071
- hsa-miR-6086
- hsa-miR-6134
- hsa-miR-6165
- hsa-miR-642a-3p
- hsa-miR-642b-3p
- hsa-miR-6499-3p
- hsa-miR-650
- hsa-miR-6501-5p
- hsa-miR-6514-3p
- hsa-miR-6516-5p
- hsa-miR-655-5p
- hsa-miR-665
- hsa-miR-6732-3p
- hsa-miR-6733-5p
- hsa-miR-6739-5p
- hsa-miR-6758-5p
- hsa-miR-6781-5p
- hsa-miR-6811-3p
- hsa-miR-6818-3p
- hsa-miR-6832-5p
- hsa-miR-6849-3p
- hsa-miR-6851-5p
- hsa-miR-6854-5p
- hsa-miR-6856-5p
- hsa-miR-6858-3p
- hsa-miR-6866-5p
- hsa-miR-6877-5p
- hsa-miR-6880-5p
- hsa-miR-6882-3p
- hsa-miR-6895-3p
- hsa-miR-7-1-3p
- hsa-miR-7-2-3p
- hsa-miR-744-3p
- hsa-miR-766-3p
- hsa-miR-7705
- hsa-miR-7847-3p
- hsa-miR-7977
- hsa-miR-877-5p
- hsa-miR-93-3p
